Organism: Homo sapiens
Source: Enrichr library GlyGen Glycosylated Proteins 2022
Set type: proteins carrying a glycan
Resource: https://www.glygen.org/

Genes (10):
ACE2 C3 IL13RA1 JCHAIN LAMC1 LRG1 MET PLOD2 PTBP2 TRAF3IP2

Gene set: G67324HN
